Organism: Xenopus tropicalis
Source: Gene Ontology annotations
Aspect: biological process
Evidence codes: IBA biological aspect of ancestor

Genes annotated directly (1):
- ebi3 (Epstein-Barr virus induced 3): involved in, IBA

GO term: T cell proliferation
The expansion of a T cell population by cell division. Follows T cell activation.
Identifier: GO:0042098
Synonyms: T lymphocyte proliferation; T-cell proliferation; T-lymphocyte proliferation
Parent terms: is a T cell activation; is a lymphocyte proliferation
